Organism: Homo sapiens
Source: DGIdb

Targets (9):
- HSP90AA1 (heat shock protein 90 alpha family class A member 1): DTC
- HSP90AB1 (heat shock protein 90 alpha family class B member 1): DTC
- MAPK1 (mitogen-activated protein kinase 1): DTC
- MAPK3 (mitogen-activated protein kinase 3): DTC
- MDM2 (MDM2 proto-oncogene): DTC
- NFKBIA (NFKB inhibitor alpha): DTC
- NTRK1 (neurotrophic receptor tyrosine kinase 1): DTC
- TXN (thioredoxin): DTC
- TXN2 (thioredoxin 2): DTC

Compound: GAMBOGIC ACID
